# TE-5

Organism: Homo sapiens
Source: Harmonizome dataset COSMIC Cell Line Gene Mutation Profiles
Set type: cell line
Association: gene-cell line associations by mutation of gene in cell line
Measurement: gene mutation by data aggregation

A immortal human esophagus-derived cell line cell that has the characteristics: Human cell line derived from poorly differntiated esophageal squamous cell carcinoma. Not transplantable to nude mouse. TKG0256 (Deposited from Tohoku Univ.). (Cell Line Ontology, CLO_0051375)

Genes (729):
NBAS, KSR2, CLASP2, TCEANC2, TBC1D8, CDK15, HLA-DQA1, CES5A, GOLGA3, KANK2, PSG9, KCNK5, HLA-C, TDRD3, SCML4, MAML3, HDX, ADGRA1, LMO2, BCLAF1, GAA, DDX24, BRPF1, GALNT14, BBX,
MYO10, CCDC87, KRT71, ZNF567, CLRN2, PCBP2, WSCD2, MTMR3, BBS10, MAGI2, LPA, MYO6, NPC1, TDRD6, CDH5, FRY, SF3B2, PSD, PI4KA, RAPGEF4, ALMS1, MRPS22, SACK1C, SP110, ABCA13,
FAM149A, TTC9C, LACTB, CLTCL1, SIRT2, ADAMTS7, TRIO, ABCC9, CACNA1A, ITIH3, DPF3, SLC13A3, TP53, ASB10, OR1C1, KIAA1217, MYPN, ANK2, MEFV, ZNF681, EGFR, HELQ, EML6, ERICH6, FAM47C,
NXPE2, CRMA, IFNGR2, ANXA9, FREM3, KLHL30, SMG8, PGAM5, ABCB9, PPAT, WNK2, DROSHA, EZH1, OTUD6B, SLIT2, ZNF184, MED12, SCN10A, POLR3B, DPP9, PRR14L, KLHL17, ZNF618, TMCC2, VPS50,
FZD1, ZFAT, SKIC3, DIO3, NRG3, NAA35, FH, DCLK1, EFNA5, PPFIA2, RRAGB, STARD9, SPATA8, NUP153, SIX6, SMARCA5, PTF1A, SEL1L2, SACS, RBMXL3, AMOTL1, MVP, CTSB, UNKL, CDH23,
ZNF207, TTN, PCNT, RUFY1, TMEM74, TLE3, PTGIS, RRP9, MAU2, ZNF799, NRAP, MADD, APOB, LRRC27, TCHH, PLA2G4C, CRB1, CENPB, RAD17, OR5T2, DCXR, EPYC, DCAF12L2, CSTF2, KIF13A,
CNTN1, RHBG, WDR59, TRANK1, MSL2, BDKRB2, PRMT5, NKX2-5, UGGT2, CD200R1, TSPOAP1, MLF2, ADAMTS18, NAV1, WDR11, ZEB2, ITGB5, DPYS, TMEM200A, SLC38A10, PEG10, ZNF454, RNF13, PTPRK, EPHA6,
ABCB11, PRRC2B, CHRNA1, LAMA2, MOB1B, SLFN13, MAMDC4, LRRN1, SPTLC3, CCDC7, SH3D19, RIPOR1, OR8K3, CXCL16, SORBS1, CCDC107, DNM1, SCN1A, SS18L1, GOLM2, DPH6, MTRR, SYTL2, CCNT2, RNF220,
DCAF4L1, DYNC1I2, REPS2, CRTAC1, ATP10D, DTX4, GRIN2A, THBS2, TRIM51, DCHS1, POTEJ, FFAR3, MFGE8, SLC34A2, ARID3B, ABCG1, R3HCC1, METTL21C, DDX12P, CTDSP1, ANKRD30BL, CELSR2, SERPINA3, ASTN1, MIF4GD,
C1GALT1, BEX1, CSMD3, SMAD9, CDH24, ERCC2, AFG2B, DNAJC5B, HTR7, PGAP1, ORC5, TSEN54, CYP2A7, AMY2A, HLA-DMA, THEMIS, ZNF850, CA4, LARP4B, DHX37, PPM1D, IL4I1, ANXA5, CHRM1, ZNF284,
FBXO42, SLC19A3, GCNT7, RMDN2, OR51G2, PHYHD1, PPAN-P2RY11, PTPRB, SLC12A5, MUC21, SKIC2, FTL, PLA2G4A, KLHL2, DCBLD2, LOXHD1, DCP1B, DLX3, ERCC4, RNASEH2B, OR5AS1, UGT1A9, DSC3, PRRC2A, CCT2,
ZNF331, PDPK1, ACSM5, STK31, ALYREF, KIFC1, HELB, NRG2, KIF16B, ZFYVE16, KIR2DL1, TMC2, ERCC3, SYCP2, MGAT5B, C9, MYOM2, RUBCNL, LRIG2, LYST, MCOLN1, MOG, RXFP2, IGF1, DCAF1,
KDELR2, PPARGC1A, NID1, SLC36A3, SIGLEC11, CT47B1, ACTC1, GOLGA4, COPZ2, PLEC, PPAN, CCL17, BTAF1, GMEB1, WDR17, CYBRD1, CACNA1C, PIK3CA, SOWAHC, ZFP30, WFDC6, FAAH, CENPE, TEKT4, FAM53B,
UTP3, MAP2, INSR, UBR5, SNAPC4, OR5B17, SBNO1, DYRK1A, ZNF804A, DNAI4, NID2, CDK14, ITGAD, SLC26A11, MROH2A, ZNF814, ZNF829, PRDM6, CLEC6A, PRP4K, ASPG, MRPL22, VWDE, SF1, KIF5B,
PTPRD, PRAG1, VSIG10, PDCD5, CINP, NBEA, PIGS, RAPSN, FANK1, TRMT44, ADNP, ATP13A4, THOC2, STARD4, OTUD7A, MAGEB5, MYOF, SDR42E1, CFAP44, FCRL2, MUC4, SPATA16, AXIN1, WDR81, GBA1,
CENPF, CAPSL, MAPK6, ZBTB7B, AKAP3, ITPRID1, SYN1, KCTD1, CBFA2T2, PPFIA1, TTLL3, WDFY4, GGT5, PDE6B, DST, TBX5, LRP2, RASGRP1, TAF6L, ROBO3, NOS1, KALRN, SLC25A13, TRIM49C, GOT1L1,
GBP1, MBOAT4, KRTAP9-1, POLR3H, SLITRK2, DAZAP2, TNNC2, DISP2, R3HDM2, MAGI3, TMEM53, RPA4, APC2, DOK1, PSG1, MASP1, ZBED5, DENND1C, NDUFB5, BCORL1, ZNF667, MTMR1, FAT3, DMRT3, ZNF385D,
LARGE1, IRF2BPL, TTLL7, VAX2, ADSS1, OSBP, NOL8, DCAF16, APC, GPR84, CACNA1B, CSN2, PARP12, TRNT1, EPHA1, TBC1D30, MET, SLITRK1, ABRAXAS1, MCOLN3, KIF5C, MYO7A, XRRA1, SEMA5A, MKS1,
KGD4, CCDC163, MUC15, RACK1, CYFIP1, WDR4, NXN, VWA5B1, PSG6, ITPKC, MYO7B, GPR83, PDLIM1, MUC3B, FAT1, GLRA1, ZNF611, TMPRSS7, CTPS1, GLB1L2, ENO4, IRS1, KRT14, CHD2, FRYL,
CDH16, PDZD7, HDLBP, ZBTB40, GOLGB1, SHC3, H2AZP2, ZNF675, ZNF512B, MPST, DNAAF2, MMP13, MSI2, CLDN2, RELT, SCN8A, MYO5B, XYLT1, CATSPERB, KIF15, TAOK3, NETO1, EVC2, CELSR3, XIRP2,
DAG1, VIPAS39, SF3B3, DNAH3, UBE2Q2, H2AC20, DYTN, BRAP, CDK5RAP2, TSPAN32, TRIM48, HTR1B, LAG3, MEI1, PIK3C2A, BICC1, TMPRSS5, PCNX2, GRIN3B, GPC3, ISG15, KRT33B, CDX2, RDH8, LOXL2,
FAM163B, LMTK3, MUC19, PON1, ADAMTS16, PHIP, WDR76, ZNF473, NYNRIN, SLC4A5, CCDC50, KNL1, SCN9A, PPIAL4G, DEGS2, KCNH7, NT5C, HSPG2, PHC1, SPATA31B1P, ATP10A, MAPK4, ZNF257, PARD3, SLC7A2,
ASIC5, EFR3A, DEPDC5, IRF2, PZP, UTRN, POLR3A, NCOR2, TSKS, PARP11, PNKP, GALNTL6, CHMP2B, OR4A16, ZNF627, ARHGAP28, COL18A1, ACAD8, ABI3BP, DYNC1H1, OBSCN, ERICH6B, CIMAP1D, EIF2AK1, KATNIP,
TRMT13, COL6A3, PIMREG, RIMS1, RUSC2, EFHC2, KL, ARSD, CX3CL1, ATP11A, H4C5, UACA, NDUFA6, BAZ1A, OR10P1, CABLES2, TDG, MRPL21, FBXL18, PTPN21, ALK, CAPN6, EP300, ZNF44, CSE1L,
SEMA4A, ETAA1, NUTM2F, RYR2, YME1L1, AXIN2, ASXL3, FGD1, POLR1E, AMY1C, SYNE1, STX4, MED24, ZDHHC13, PCDHA7, NVL, STIM1, LUZP1, UVSSA, ZBTB7A, EHD2, ZCCHC2, CRIPAK, KTN1, OPN4,
BPIFB2, PIGN, FERMT2, MS4A10, SLIT1, DSCAML1, RETREG3, MAST3, NEFH, LLGL2, ZFHX2, OR8H2, MYH1, INS-IGF2, CGNL1, ATP1A4, SSBP3, NEB, ZNF385C, QTMAN, RGS18, DRC7, ATXN3, MTO1, TEX101,
POM121C, CSMD2, GPA33, SMAGP, NHSL2, TMEM59L, PACS1, NXPH1, DDX60L, H3C1, APEX2, BLZF1, RC3H2, DRGX, SMAD3, CYB5R4, TAF4B, HLA-DQA2, OIT3, N4BP2, ADGRF3, CALCR, DNMT3L, RNF43, CDH9,
FIGN, HTN3, EP400, MUC3A, CYP3A7, TIAM1, GAREM2, LUC7L2, FAM120B, DNAH17, ZNF552, RNF144B, DDX53, ZNF425, ZNF341, FLNB, KRABD3, CA8, WSB1, CERKL, OR51B2, CKLF, RAI14, ANKAR, SPART,
STRN3, VCX3B, PATZ1, CDH7, DCAF4L2, CYP7B1, OR2T27, RHBDF2, PEAK1, SHANK2, LONP1, OR10R2, PLIN4, RIPK4, CNGA3, UMODL1, PDXDC2P-NPIPB14P, JSRP1, ENTREP2, PCDHB2, LRIT3, TENT5A, ZNF699, ZNG1A, MUC16,
VSTM5, PCMT1, POLQ, DNAH6
